# PMC8948288-41598 2022 9051 MOESM6 ESM.xlsx-siGGCAGU-All Genes With 1000 Reads Down

Organism: Homo sapiens
Source: Enrichr library Rummagene signatures
Set type: gene sets mined from supplementary tables of open-access papers
Resource: https://rummagene.com/

Labelled down (850):
AAGAB ABCC4 ABCE1 ABCF1 ABL1 ABRACL ACADVL ACSL4 ACTB ACTN4 ACTR1A ACTR8 ADAM10 ADAM19 ADAMTS1 ADAMTS6 ADI1 ADIPOR2 ADK AGPS AK2 AKAP9 AKT2 ALCAM AMD1
AMOTL2 ANKRD13A ANKRD17 ANKRD27 ANP32A ANP32B ANP32CP AP2B1 AP2S1 AP3M1 APH1A API5 APPL1 ARF6 ARGLU1 ARHGEF12 ARIH2 ARL5A ARL8B ARMC6 ARMC8 ARPP19 ASAP1 ASCC3 ASXL1
ATAD2 ATG13 ATG5 ATL3 ATP1B3 ATP2B4 ATXN7L3 AXL B4GALT2 BAG2 BASP1 BAX BCCIP BDP1 BIRC5 BMS1 BPNT2 BRD2 BRD9 C2CD5 CALCOCO2 CAND1 CAPNS1 CAV1 CAVIN1
CBFB CBX3 CBX5 CBX6 CCAR2 CCDC50 CCDC59 CCDC80 CCDC88A CCDC93 CCN1 CCNA2 CCNB1IP1 CCND1 CCNG1 CCNY CD151 CD44 CD47 CDC23 CDC25A CDCA5 CDCA8 CDK2 CDK6
CELF1 CENPB CEP192 CEP250 CEP55 CGGBP1 CHCHD7 CHD1 CHD3 CHMP3 CIP2A CIRBP CKAP2 CLASP1 CLDND1 CLPB CMSS1 CMTR1 CNIH4 CNOT6 CNOT7 CNOT9 CNTROB COA7 COL12A1
COLGALT1 COMMD4 COMMD9 COPS2 CORO1C COX7A2 COX7A2P2 CPSF6 CRTAP CSNK1G3 CSTB CTBP2 CTNND1 CTPS1 CTSC CYB5B CYB5R4 CYCS CYRIB DCAF7 DCTN5 DCUN1D4 DDB1 DDX17 DDX21
DDX24 DDX6 DELE1 DEPDC1 DESI1 DFFA DHCR24 DHCR7 DHX40 DIAPH1 DICER1 DIDO1 DIMT1 DKC1 DKK1 DLAT DNAJC10 DNAJC5 DNM1L DOCK5 DPH2 DPYSL3 DR1 DRG2 DTYMK
DUS1L DYNC1LI1 DZIP1 ECD ECPAS EDEM3 EEA1 EEF1B2 EFCAB14 EFTUD2 EHD4 EID1 EIF2AK1 EIF2AK2 EIF2B5 EIF3A EIF3M EIF4E EIF4EBP2 EIF4G1 ELAVL1 ELL2 ELOA ELP1 ELP3
EMC1 EMP1 ENSA EPG5 ERC1 ERCC3 ERGIC2 ERLIN1 ERP29 ERP44 ERRFI1 ETS1 EXOSC6 FAABTP FAF2 FAM167A FAM168B FAM204A FAM53C FARSB FAS FBXO45 FBXW2 FDFT1 FEZ2
FKBP14 FKBP8 FKTN FLII FMNL2 FMNL3 FOSL2 FOXN2 FOXP1 FUCA2 FUS G2E3 G3BP1 GABPA GALNT10 GALNT2 GANAB GAPVD1 GART GATAD2A GDAP1 GEMIN5 GEMIN6 GFM1 GGCX
GID8 GJC1 GLG1 GLTP GMNN GNAI2 GNAQ GNAS GNL1 GNPDA1 GNPNAT1 GOLGA4 GOLPH3 GON4L GOSR2 GPALPP1 GPAT4 GPD2 GPI GPR180 GREM1 GRWD1 GTF2F1 GTF3C4 GXYLT1
GYG1 H2AZ2 H3C13 H3C14 H3C15 H3C2 H4C1 H4C11 H4C12 H4C13 H4C14 H4C15 H4C16 H4C2 H4C3 H4C4 H4C5 H4C6 H4C8 H4C9 HAUS2 HDAC1 HDLBP HELZ HERC2
HIPK1 HM13 HMGA1 HMGB1 HMGCS1 HMMR HNRNPA1 HNRNPA1L2 HNRNPA1L3 HNRNPA3 HNRNPR HNRNPUL1 HP1BP3 HS2ST1 HSPA13 HYCC1 HYOU1 ICMT IER5 IGF2BP2 IGFBP3 ILF3 ILRUN INPP4B INSIG1
INTS11 IPO11 IPO9 ITGA6 ITGB1 JPT1 KANK2 KANSL2 KARS1 KAT7 KCNMA1 KDM2A KDM3B KHDC4 KIF11 KIF1C KLF6 KLHDC3 KNSTRN KPNA1 KPNA4 KPNA6 KRR1 KTN1 LAMC1
LANCL1 LARP4B LAS1L LDHA LDLR LETM1 LIMD1 LMAN1 LMNA LMNB2 LNPEP LPAR3 LPGAT1 LPIN1 LRPPRC LRRC40 LRRC58 LRRFIP1 LSM8 LSS LTA4H LTBR LYPLA1 M6PR MACF1
MAF1 MAGT1 MAK16 MANEA MAP4K4 MAPK1 MAPK1IP1L MAPKAPK3 MAT2A MBOAT2 MCFD2 MCM2 MCM5 MCM8 ME2 MED13 MED13L MED24 MET METAP1 METTL16 METTL8 MFN2 MGA MGAT1
MGAT5 MGLL MICAL2 MICOS10-NBL1 MKI67 MLEC MMS19 MOB1B MPHOSPH6 MPRIP MRGBP MRPL42 MRPL50 MRPS12 MRPS25 MRRF MRTO4 MSH2 MSH6 MT1X MT2A MTA2 MTDH MTFR1 MTMR2
MTMR6 MTRR MYCBP2 MYH9 MYO10 MYO1C MYSM1 NAA15 NAA30 NAA50 NANS NAP1L1 NAPG NAT10 NAV3 NBL1 NCBP3 NCKAP1 NCLN NCOR1 NDC1 NDRG1 NEDD4 NELFCD NETO2
NFE2L1 NGDN NHLRC2 NIBAN1 NIN NIPA2 NIPAL3 NKTR NMT1 NOL11 NOL6 NOL8 NOL9 NOLC1 NONO NOPCHAP1 NOTCH2 NRIP3 NSA2 NSD1 NSD3 NSUN2 NUCLEOLIN NUDT4 NUP188
NUP37 NUP43 NUP50 NUP58 NUP85 NUTF2 OGDH OGFOD1 OSBPL10 OSBPL9 OTULIN OXSR1 PAICS PAK2 PANK3 PAPOLA PCCB PCF11 PDE12 PDRG1 PDXDC1 PDXDC2P PDZD8 PEA15 PES1
PEX26 PFAS PFDN6 PFKFB3 PGAM1 PGAM4 PHB1 PHF19 PHF6 PIKFYVE PIP4K2A PIP5K1A PLCG1 PLOD1 PMPCA PNPT1 PNRC2 PODXL POFUT1 POLR1A POLR1B POLR1D POLR2E POLR2F POLR2H
PPIG PPP1CC PPP1R12A PPP2R3A PPP4R1 PPP6C PPWD1 PRKAR2A PRKCA PRKCE PRKD3 PRMT1 PRMT3 PRPF31 PRPF38B PRPS1 PRR11 PSMD1 PSMD5 PSME4 PTGES2 PTK2 PTP4A2 PTPRG PUM1
PUM2 PUS7L PVR PXDN PYGB QSER1 QSOX1 QTRT2 RAB21 RAB34 RAB35 RAB3B RAD23B RAE1 RAF1 RALA RALY RANBP1 RANGAP1 RAP1GDS1 RAP2B RASAL2 RB1 RBBP4 RBBP5
RBBP7 RBFOX2 RBM12 RBM17 RBM6 RBSN RCC2 RCN2 RDH11 RDX REEP3 RHEB RIF1 RIOX2 RNF103-CHMP3 RNF145 RNF216 RNF34 RNF4 ROCK1 RPE RPEL1 RPL11 RPL13A RPL14
RPL18A RPL27A RPL28 RPL32 RPL5 RPL7 RPL7L1 RPRD1A RPS2 RPS23 RPS29 RPS3 RPS6KB1 RRAS2 RRP1 RRP15 RRP1B RSF1 RSL1D1 RSRC1 RSRC2 RTCB RTF2 RTN4 RTRAF
RWDD1 RYK SAMD4A SAP30BP SART3 SCD SCO1 SDAD1 SDC1 SEC22C SEC24C SEC61A1 SEH1L SEMA3E SENP2 SENP6 SERINC1 SERPINE1 SETD2 SETD5 SF3B2 SF3B3 SFPQ SFT2D1 SFT2D2
SGK1 SGMS2 SH2B3 SH3GLB1 SHMT2 SINHCAF SLC16A1 SLC25A3 SLC25A36 SLC26A2 SLC30A6 SLC35D1 SLC38A1 SLC39A10 SLC39A14 SLC4A7 SLC71A2 SLC7A1 SLC7A2 SLK SLMAP SMAD5 SMARCA5 SMARCC1 SMIM30
SND1 SNIP1 SNX1 SOCS4 SP1 SP3 SPAG5 SPATS2L SPC24 SPIDR SPRING1 SREK1IP1 SRPRA SRSF1 SRSF11 SSR1 SSR3 SSU72 ST3GAL1 STAG1 STAG2 STK10 STK25 STK4 STOM
STOML2 STRAP STRBP STX6 SUCLG1 SUCO SUGT1 SUPT16H SUPT6H SURF4 SURF6 SVIP SWAP70 SYNCRIP SYNJ2BP SZRD1 TACC1 TARBP2 TARS1 TBC1D2 TBCB TBL1XR1 TCF25 TFDP2 TFRC
TGFBR2 TGM2 TGOLN2 TGS1 THAP12 THOP1 TIAL1 TIMM10 TIMM13 TIMM8A TJP1 TK1 TLE4 TM9SF3 TMED3 TMED4 TMED5 TMEM126B TMEM165 TMEM181 TMEM192 TMEM250 TMEM33 TMEM41A TMEM43
TMEM87A TMEM97 TMSB10 TMX1 TMX2 TNC TNFAIP1 TNPO1 TNRC6A TOMM22 TOP2B TOR1AIP1 TOR1B TPI1 TPT1 TPT1P8 TRAF3 TRAPPC6B TSN TSPAN17 TSPYL1 TSPYL6 TSR1 TTF2 TTL
TUBA1B TUBA1C TUBB TUFT1 TXNIP UACA UBA1 UBASH3B UBE2G1 UBE2G2 UBE2K UBE2L3 UBE2L5 UBE2N UBE2NL UBE2S UBE3A UBP1 UBTF UBXN7 UGGT1 UHRF2 UMPS UNG UQCC2
UQCRB UQCRFS1 UQCRFS1P1 URB1 USP10 USP22 USP24 USP34 USP47 USP7 VCL VCP VEZT VGLL3 VOPP1 VPS13A VPS36 WAC WASHC5 WBP11 WDR12 WDR3 WDR6 WDR75 WSB1
XBP1 XPO1 XPO4 XPO5 XPO6 XPR1 XRCC6 XRN1 YEATS2 YKT6 YTHDC1 YTHDF1 YTHDF3 YWHAG YWHAZ YY1 YY1AP1 ZC3H13 ZC3H14 ZEB1 ZMYND11 ZNF281 ZNF367 ZNFX1 ZZZ3

Study: PMC8948288
